Organism: Homo sapiens
Source: Enrichr library Rare Diseases GeneRIF ARCHS4 Predictions
Set type: genes associated with a disease
Resource: https://www.ncbi.nlm.nih.gov/gene/about-generif

Genes (200):
ACSL1, ADA2, ADAM8, ADCY7, ADGRE2, ADGRE5, ADORA2A, AKNA, AMPD3, AOAH, AP5B1, APOBR, ARAP1, ARHGAP27, ARHGAP30, ARHGAP4, ARHGAP45, ARHGEF1, ARHGEF2, ARID5A, ARRB2, BCL3, C5AR1, CCR1, CCR5,
CCRL2, CD274, CD4, CD40, CD48, CD53, CD68, CDC42SE1, CEBPB, CORO1A, CSK, CTSS, CTSZ, CYBA, CYTH1, CYTH4, DHX58, DOCK2, EFHD2, EHBP1L1, EHD1, ELF4, ELL, EMILIN2, FCGRT,
FERMT3, FGR, FMNL1, GBP2, GMIP, GNAI2, GPR132, GPR84, GPSM3, GRAMD1A, GRK2, GRN, HCK, HCLS1, HELZ2, HLA-A, HLA-B, HLA-E, ICAM1, IFNGR2, IL10RA, IL1RN, IL4R, IRF1, IRF5,
IRF7, ISG20, ITGAX, LAPTM5, LCP1, LCP2, LGALS9, LILRA6, LILRB1, LILRB2, LILRB3, LILRB4, LITAF, LSP1, LYN, MAN2B1, MAP2K3, MAPKAPK2, METRNL, MGAT1, MMP19, MOB3A, MOB3C, MSC, MX2,
MYO1F, MYO1G, MYO9B, NADK, NBEAL2, NCF1, NCF1B, NCF1C, NCF2, NCF4, NCKAP1L, NFKB1, NFKB2, NFKBIE, NINJ1, NLRC5, NOD2, OASL, OGFR, OSCAR, PARP10, PARP12, PARVG, PFKFB3, PIK3AP1,
PIK3CD, PIK3R5, PILRA, PIM3, PLAUR, PLCB2, PLEKHO1, PLEKHO2, PML, PPM1M, PPP1R18, PRKCD, PTPN1, PTPN6, RAB35, RAC2, RAPGEF1, RASSF5, RELB, RHBDF2, RHOG, RIN3, RNF19B, RPS6KA1, RUNX3,
SBNO2, SECTM1, SH3BP1, SHKBP1, SIGLEC1, SIGLEC9, SIPA1, SLAMF1, SLAMF7, SLC15A3, SLC2A6, SLC43A2, SMAP2, SOCS3, SPHK1, SPI1, SQOR, STAT5A, STAT6, STK40, STX11, STXBP2, TAP1, TCIRG1, TFEB,
TGFB1, THEMIS2, TICAM1, TLR2, TLR8, TMEM127, TNF, TNFAIP2, TNFAIP8, TNFRSF14, TNFRSF1B, TNIP1, TOM1, TRAF1, TRIM25, TYK2, TYMP, TYROBP, UNC93B1, VASP, VAV1, VSIR, WAS, WIPF1, ZC3H12A

Set: Post-transplant lymphoproliferative disease
